Organism: Candida dubliniensis CD36
Source: Gene Ontology annotations
Aspect: molecular function
Evidence codes: IEA electronic annotation

Genes annotated directly (2):
- CD36_60570 (uncharacterized protein): enables, IEA
- MYO5 (myosin 5): enables, IEA

GO term: Arp2/3 complex binding
Binding to an Arp2/3 complex, a protein complex that contains two actin-related proteins, Arp2 and Arp3, and five novel proteins (ARPC1-5).
Identifier: GO:0071933
Parent terms: is a protein-containing complex binding
